Relations of Homo sapiens MS4A2 in MSigDB transcription factor motif sets, through Pathway Commons

MS4A2 has its expression controlled by GATA1.